# branching involved in blood vessel morphogenesis

Organism: Bos taurus
Source: Gene Ontology annotations
Aspect: biological process
Evidence codes: IBA biological aspect of ancestor; IEA electronic annotation

The process of coordinated growth and sprouting of blood vessels giving rise to the organized vascular system.

Genes annotated directly (1):
- NRARP (NOTCH regulated ankyrin repeat protein): involved in, IBA

Genes annotated directly: involved in, IEA (4):
- ENG (endoglin)
- GDF2 (growth differentiation factor 2)
- EDNRA (endothelin receptor type A)
- SEMA3E (semaphorin 3E)

Identifier: GO:0001569
Parent terms: is a branching morphogenesis of an epithelial tube; part of angiogenesis
